Organism: Homo sapiens
Source: miEAA, GO Annotations indirect mature

microRNAs (71):
- hsa-miR-4284
- hsa-miR-6785-5p
- hsa-miR-3162-5p
- hsa-miR-6884-5p
- hsa-let-7i-5p
- hsa-let-7c-5p
- hsa-miR-4739
- hsa-miR-202-3p
- hsa-miR-1827
- hsa-miR-7162-3p
- hsa-miR-485-5p
- hsa-miR-4478
- hsa-miR-6780a-5p
- hsa-miR-4266
- hsa-miR-3689c
- hsa-miR-6893-5p
- hsa-miR-4756-5p
- hsa-miR-6788-5p
- hsa-miR-8081
- hsa-miR-6499-5p
- hsa-let-7d-5p
- hsa-miR-30c-1-3p
- hsa-miR-3169
- hsa-miR-5693
- hsa-miR-6808-5p
- hsa-let-7e-5p
- hsa-miR-6089
- hsa-miR-3689b-3p
- hsa-miR-937-5p
- hsa-let-7f-5p
- hsa-miR-1321
- hsa-miR-940
- hsa-miR-30b-3p
- hsa-let-7a-5p
- hsa-miR-4722-5p
- hsa-miR-1273h-5p
- hsa-miR-7160-5p
- hsa-let-7g-5p
- hsa-miR-5707
- hsa-miR-149-3p
- hsa-miR-98-5p
- hsa-let-7b-5p
- hsa-miR-6760-5p
- hsa-miR-1282
- hsa-miR-3689a-3p
- hsa-miR-3929
- hsa-miR-887-5p
- hsa-miR-4695-5p
- hsa-miR-4311
- hsa-miR-6840-3p
- hsa-miR-4779
- hsa-miR-627-5p
- hsa-miR-24-3p
- hsa-miR-5690
- hsa-miR-4728-5p
- hsa-miR-6883-5p
- hsa-miR-4458
- hsa-miR-6799-5p
- hsa-miR-7154-3p
- hsa-miR-500a-5p
- hsa-miR-1276
- hsa-miR-30c-2-3p
- hsa-miR-665
- hsa-miR-4649-3p
- hsa-miR-890
- hsa-miR-1288-3p
- hsa-miR-4768-3p
- hsa-miR-4500
- hsa-miR-7106-5p
- hsa-miR-6779-5p
- hsa-miR-583

microRNA set: N6-threonylcarbomyladenosine methylthiotransferase activity (GO:0035598)
